THOC1
Homo sapiens, miEAA, NPInter mature

microRNAs (6):
- hsa-miR-129-5p
- hsa-miR-135b-5p
- hsa-miR-186-3p
- hsa-miR-223-3p
- hsa-miR-299-3p
- hsa-miR-375-3p
